Organism: Mus musculus
Source: Enrichr library Allen Brain Atlas
Set type: genes expressed above or below the brain average in a brain structure
Resource: http://www.brain-map.org/

Up-regulated or higher (301):
A4galt, Aanat, Abca7, Acad11, Acadm, Acly, Acot12, Adam19, Adam9, Adamtsl2, Adra2b, Agpat3, Agtr2, Ankrd35, Ankrd6, Anks1, Ano10, Ano4, Anxa2, Anxa4, Apobr, Atg7, Atic, Atp9b, Avl9,
Axin1, Bcam, Bckdk, Bcl2l13, Bean1, Blmh, Bmper, C10ORF88, C17ORF62, C20ORF196, C2cd2, Calcb, Capn2, Casp14, Cast, Cavin1, Cd151, Cd302, Cd48, Cd55, Cda, Cdc25c, Ceacam19, Cfl2, Chd9,
Chodl, Chrna1, Clcn5, Col14a1, Copb2, Cpt1a, Crbn, Ctrc, Cyp7a1, Dcun1d4, Ddb2, Ddx52, Decr1, Dffa, Dio1, Dipk1a, Dmbx1, Dmp1, Dnajb7, Dnajc1, Dock11, Dock8, Dusp19, Eda2r, Egf,
Enox2, Entpd3, Eral1, Ercc5, Erich6b, Exog, Fabp5, Fam89b, Fastkd1, Fsip2, Galnt12, Gbx2, Gem, Gfus, Ghrh, Ghsr, Gja3, Glod5, Glra4, Glyat, Gml, Gmpr, Gpr107, Gpr82, Gpx2,
Gsdmd, Gsdme, Gstm3, Gsr, Gyg1, Hal, Hmbox1, Hpd, Hspb1, Hspb8, Htr3a, Iars2, Il7, Ing1, Ints9, Ip6k3, Irak3, Irgm1, Isoc1, Itga3, Itga4, Itga6, Itgb1, Itpr3, Kat5,
Kcnj14, KIAA1324L, Klf1, Klhl8, Klrd1, Krt13, Layn, Ldlr, Lgals1, Lig4, Lims1, Lipe, Lmod2, Lrp2, Lrrc14, Lrrc27, Lrsam1, Lsm3, Lss, Lxn, MAGEA11, Mcam, Mecom, Mepe, Mfap3l,
Mfsd6l, Atr, Mre11a, Mrgprd, Mrgprf, Mrpl10, Mrpl22, Mrpl47, Msgn1, Msh2, Msn, Mtap, Mvk, Neurod4, Nfkb2, Ninj1, Nipa2, Nod1, Npepl1, Nr2c2ap, Nudt17, Oas1b, Ocm, Or13g1, Or4k1,
Or8d4, P2rx6, Pacrg, Pappa, Paqr8, Parn, Parp16, Pcyox1l, Pcyt1a, Pdgfd, Pglyrp2, Pik3cg, Plce1, Plg, Plxna3, Pnliprp1, Popdc2, Popdc3, Ppcs, Ppl, Ppp1r27, Ppp2r2b, Prkar2a, Prrg1, Prss37,
Pgf, Ptx4, Pwwp3b, Pmp22, Tns1, Qtrt2, Rarres1, Relb, Rfk, Rinl, Rorc, Rpl12, Rptn, Rtn2, S100a10, Sarm1, Scaper, Scpep1, SERPINA3, Sgpp1, Shisal2b, Sit1, Skap1, Slc10a4, Slc11a2,
Slc15a5, Slc17a3, Slc18a3, Slc1a7, Slc26a5, Slc35f2, Slc38a4, Slc4a8, Slc5a7, Slurp1, Sncg, Snx8, Sox11, Spink5, Spr, Spryd4, Spsb2, Stat2, Stbd1, Stk31, Stk32a, Sync, Synrg, Syt15, Syt3,
Taf13, Tagln2, Tapt1, Tars1, TAS2R60, Tbc1d19, Tbc1d2b, Tbx15, Tbx20, Them4, Tigd4, Tlr8, Tm2d1, Tmem43, Tmem62, Tmigd1, Tmtc1, Tnni3k, Tnnt2, Top3a, Lcp1, TP53BP2, Trim42, Trim72, Tshr,
Ttbk2, Ttk, Ttc9c, Tti2, Ttll12, Ube2g2, Ubr1, Ufc1, Umodl1, Urb2, Utf1, Utp6, Vars1, VN1R4, Vwa5a, Wnt2b, Wnt4, Xpnpep2, Zcchc17, Zcwpw1, Zfp296, Zfp37, Zfp511, Zfp654, ZNF519, ZNF764

Down-regulated or lower (300):
Acad10, Acot2, Acss1, Adgrg6, Adsl, Agap2, AKR1C4, Aldob, Alk, Alx3, Anks4b, Ano1, Anpep, Arglu1, Armc5, As3mt, Asrgl1, B3galt2, Barhl2, Bicdl2, Bmp2k, Btg2, C10ORF54, C16ORF91, C16ORF96,
C19ORF45, C1ORF95, C1qc, C2ORF50, C7ORF25, Calb1, Camk2a, Cbx7, Ccl24, Ccnd2, Ccnyl1, Cdh11, Cdk5r1, Cdkn2a, Celf2, Cga, Cilk1, Cish, Cnfn, Cntnap3, Cobll1, Col18a1, Cpne7, Cpxm2, Csf1r,
Cstf3, Ctsh, Cxcl14, Cybb, Cyld, Cyp46a1, Cyp7b1, Cyyr1, Dapk1, Dcaf12l2, Ddx5, Dgat2, Dgcr8, Dkk1, Dlk2, Dnaaf4, Dpy19l3, Dsc3, Ebf1, Ednrb, Eef1g, Eef2kmt, Efna2, Efnb1, Egfr,
Eif4ebp1, Enoph1, Epor, Eps8l2, Ereg, Esm1, Fam107a, Fam180a, Fam20a, Fam20b, Fbxl14, Fbxo4, Fbxo48, Fcsk, Fkbp10, Fos, Foxj2, Frmpd2, Gal3st3, Gdpd2, Galt, Gkn1, Gldc, Glg1, Gpr132,
Gpr20, Gpr26, Gprasp3, Grb7, Grik1, Grik3, Grin2b, Grk3, Gsc2, Hacl2, Hk3, Hmgn1, Hoxa6, Hpcal4, Hpdl, Hspa1l, Ifitm3, Ifna4, Ift38, Igfbp1, Igfbp4, Igfbp5, Igsf8, Il13ra2, Itga11,
Itm2c, Kcnf1, Kdm3a, KIAA1804, KIAA2022, KIF4A, Klf4, Klf5, Klk12, Krt15, Krt24, Kynu, Lefty2, Leng8, LOC102288414, Loxl2, Lpl, Lrit1, Lzic, Marcksl1, Marveld1, Mc2r, Med6, Mmp14, Mov10,
Mpp3, Mpped2, Myo1b, Naa35, Ncf2, Nckap1l, Nedd4l, Nemp2, Nfkbil1, Nktr, Nnat, Npff, Npy, Nxph3, Olah, Opn3, OR11L1, Or1q1, Or56a3, Or8i2, Osgep, Otud6a, Oxgr1, P3h3, Pabpc4l,
Pcdhga10, Pcdhga5, Pcdhga7, Pcdhga8, Pdia5, Pdx1, Pdxp, Pign, Pisd, Pla2g2f, Pla2g3, Plcxd3, Plekhg6, Plk2, Plk5, Pnliprp2, Pnpla1, Polr2d, Ppic, Ppp1r11, Ppp1r16a, Ppp2r2c, Pprc1, Prkce, Pkd1,
Prkg1, Prr15l, Prrc1, Prrg3, Prss45, Psd2, Ptk2, Qrfpr, Rasd2, Rcn1, Rfx4, Rims3, Ripor2, Rln1, Rnase13, Rnf114, Rorb, Rs1, Rtl6, Rxfp3, SAA2-SAA4, Safb, Sdc3, Sdr16c5, Sec61a1,
Sema4c, Septin12, Sergef, Serpinb11, Shisa7, Slc11a1, Slc13a5, Slc16a11, Slc16a13, Slc17a9, Slc1a3, Slc25a38, Slc46a3, Slc66a2, Slc6a1, Slc6a17, Smad2, Smc4, Snai2, Snx15, Snx33, Sox14, Sox2, Spag5, Spag8,
Spata4, Sphkap, Spint1, Spns3, Spon1, Srpx2, Sspn, Sstr1, St14, St8sia2, Stk32c, Suclg2, Sv2a, Svbp, Syne2, Synpr, Syt1, Tent5b, Tiam2, Tmem119, Tmem164, Tmem178, Tmem91, Tnrc6b, Tram1,
Tram1l1, Trank1, Trpv4, Tspan15, Ttyh1, Tub, Twist2, Txndc12, Ucma, UGT1A4, Ugt2b5, UGT2B7, Unc5d, Unk, Utp23, Vax1, Vopp1, Xrcc4, Zfp36l1, Zfp551, Zfpl1, ZNF644, ZNF658, ZNF7, Zpbp

Gene list: intermediate stratum of r6Lim
